Organism: Canis lupus familiaris
Source: Gene Ontology annotations
Aspect: molecular function
Evidence codes: IEA electronic annotation

Genes annotated directly: enables, IEA (7):
ARRDC1, DRD1, GPR135, GPR61, GPR62, ITCH, SLC9A5

GO term: arrestin family protein binding
Binding to a member of the arrestin family, proteins involved in agonist-mediated desensitization of G protein-coupled receptors.
Identifier: GO:1990763
Parent terms: is a protein binding
